# Regulatory T(Treg) cell, Gut

Organism: Mus musculus
Source: CellMarker 2.0
Tissue: Gut
Condition: normal

Marker genes (1):
- Ctla4 (cytotoxic T-lymphocyte-associated protein 4): experiment (PMID 34634036)

Cell Ontology: CL:0000815
Papers: Using citation tracking for systematic literature searching - study protocol for a scoping review of methodological studies and a Delphi study. PLoS biology 2021 (PMID 34634036)
